Gene set: positive regulation of DNA recombination
Species: Homo sapiens
Database: Harmonizome dataset GO Biological Process Annotations 2023
Description: Any process that activates or increases the frequency, rate or extent of DNA recombination. (Gene Ontology, GO_0045911)
Link: http://amigo.geneontology.org/amigo/term/GO_0045911
Set type: biological process
Association: gene-biological process associations from curated gene annotations
Measurement: association by literature curation

Genes (52):
MORF4L2, VPS72, TRRAP, SHLD2, ING3, HMCES, WAS, DMAP1, WDR48, MMS19, PAXIP1, MEAF6, MAD2L2, KHDC3L, ERCC2, RUVBL2, KAT5, TFRC, RAD51AP1, ARID2, FUS, EP400, KMT5C, MORF4L1, MBTD1,
ACTB, SHLD1, HDGFL2, ZCWPW1, ACTR2, RUVBL1, TIMELESS, PRDM7, WRAP53, EPC1, BRD8, KMT5B, FANCB, MRNIP, OOEP, PIAS4, INSL6, TP53BP1, ACTL6A, HELQ, MRGBP, PRDM9, ERCC6, EPC2, PARP1,
TRAPPC13, YEATS4
